Organism: Caenorhabditis elegans
Source: WormBase phenotype annotations

Genes whose perturbation gives this phenotype (3):
- egl-3 (Neuroendocrine convertase 2): (allele) WBPaper00067231
- egl-9 (Hypoxia-inducible factor prolyl hydroxylase): (allele) WBPaper00067231
- sem-2 (Transcription factor sem-2): (allele) WBPaper00067231

Further genes annotated to more specific terms (4):
egl-1, egl-4, emb-27, vit-1

Phenotype: exopher production increased
Cells exhibit a increase in production of exophers compared to controls.
Identifier: WBPhenotype:0002652
Parent terms: is a exopher production phenotype
Child terms with annotated genes: exopher production in muscle increased (4)
